# ATP-dependent protein binding

Organism: Rattus norvegicus
Source: Gene Ontology annotations
Aspect: molecular function
Evidence codes: IDA direct assay; IEA electronic annotation; IPI physical interaction; ISO sequence orthology

Binding to a protein or protein complex using energy from ATP hydrolysis.

Genes annotated directly (12):
- Arhgef7 (Rho guanine nucleotide exchange factor 7): enables, IPI with Nsf PMID:16795052
- Ddx39b (DExD-box helicase 39B): enables, ISO
- Dnajc5 (DnaJ heat shock protein family (Hsp40) member C5): enables, IPI with Prnp PMID:16774738
- Hsp90ab1 (heat shock protein 90 alpha family class B member 1): enables, ISO
- Myo5a (myosin VA): enables, IPI with Stx1a PMID:16030255
- Myo9b (myosin IXb): enables, IDA PMID:7882973
- Nsf (N-ethylmaleimide sensitive factor, vesicle fusing ATPase): enables, IPI with Rab3a, Rab4a, Rab6a PMID:11062069; IPI with Arhgef7 PMID:16795052
- Pla2g6 (phospholipase A2 group VI): enables, IDA PMID:20732873
- Plk2 (polo-like kinase 2): enables, ISO
- Prnp (prion protein): enables, IPI with Dnajc5 PMID:16774738
- Sae1 (SUMO1 activating enzyme subunit 1): enables, IEA; ISO
- Stx1a (syntaxin 1A): enables, IPI with Myo5a PMID:16030255

Identifier: GO:0043008
Parent terms: is a protein binding
